Parkinson's disease 15
Homo sapiens, Alliance of Genome Resources disease annotations

An early-onset Parkinson's disease that has material basis in mutation in the FBXO7 gene on chromosome 22q12.3.

Identifier: DOID:0060372
Synonyms: autosomal recessive early-onset Parkinson's disease 15; autosomal recessive early-onset Parkinson disease 15; pallido-pyramidal disease; pallido-pyramidal syndrome; pallidopyramidal syndrome; PARK15
Parent terms: is a autosomal recessive disease; is a early-onset Parkinson's disease; is a syndrome; is a blepharospasm
Evidence codes: IAGP association of genotype and phenotype

Associated genes (1):
- FBXO7 (F-box protein 7): implicated, IAGP
